Organism: Homo sapiens
Source: Harmonizome dataset GO Molecular Function Annotations 2015
Set type: molecular function

Genes (11):
AQP9, AQP1, MIP, AQP5, AQP7, AQP4, AQP10, AQP3, AQP2, AQP6, AQP8

Set: glycerol channel activity
Catalysis of facilitated diffusion of glycerol (by an energy-independent process) involving passage through a transmembrane aqueous pore or channel without evidence for a carrier-mediated mechanism. (Gene Ontology, GO_0015254)
Link: http://amigo.geneontology.org/amigo/term/GO:0015254
